# lens

Organism: Danio rerio
Source: FishEnrichr library Anatomy GeneRIF
Set type: genes linked to the term through PubMed papers that mention both

Genes (14):
cdh1, cdh2, cryaa, ddx39ab, dnmt1, fn1a, gdf6a, gfap, hsf4, itga5, p4ha2, ptk2ab, tp53, uhrf1
